microRNA set: RPS6KA1
Species: Homo sapiens
Database: miEAA, NPInter mature

microRNAs (1):
hsa-miR-193b-3p
